FAM163B (Homo sapiens): relations recorded in curated interaction databases

FAM163B interacts with CAMK2B (BioGRID) [PMID 33961781]; CAMK2D (BioGRID) [PMID 33961781]; CAMK2G (BioGRID) [PMID 33961781]; CCNB2 (BioGRID) [PMID 33961781]; DLG1 (IntAct) [PMID 24550280, 29144123, 30126976]; DLG3 (IntAct) [PMID 29144123, 30126976]; DPP9 (BioGRID) [PMID 33961781]; FKBP10 (BioGRID) [PMID 33961781]; IDE (BioGRID) [PMID 33961781]; PDLIM7 (BioGRID) [PMID 33961781]; PLXNC1 (BioGRID) [PMID 33961781]; PPP3CA (BioGRID) [PMID 33961781]; PPP3CB (BioGRID) [PMID 33961781]; PPP3CC (BioGRID) [PMID 33961781]; PPP3R1 (BioGRID) [PMID 33961781]; QNG1 (BioGRID) [PMID 33961781]; SCRIB (IntAct) [PMID 29144123, 30126976]; SPAG9 (BioGRID) [PMID 33961781]; TSPY2 (BioGRID) [PMID 33961781]; UBQLN1 (IntAct/BioGRID) [PMID 32296183].